Organism: Homo sapiens
Source: ChEA3 tissue library, colon
Content: genes co-expressed with the factor in samples of this tissue

Co-expressed genes (300):
AC009518.2 AC004980.9 RP11-14I17.1 DRD5P1 DRD5P2 RPL21P108 OR7D1P RP11-422P24.9 RP11-147L13.7 RP11-510M2.7 HNRNPA1P18 RP11-64D22.1 LRRC74A HNRNPA1P53 CTD-2057J6.2 AF196972.4 PPIAP27 AK6P1 RPS5P3 RP11-508N12.3 AC092106.1 RP11-402L1.12 RP11-995C19.2 ARGFX RP11-798G7.4
PSMA2P3 EIF1P7 RP11-500M8.6 DYNLT3P1 PTTG3P RPL35AP32 IGKV3-31 RSL24D1P2 RP11-336N8.4 BCRP5 DNAJA1P4 RP11-69I13.1 FABP5P12 CTD-2509G16.1 CTB-50L17.2 SLC25A6P3 BAK1P2 RP5-836E8.1 NOP56P2 HMGB1P12 RP11-159H10.4 AC138645.1 RPS4Y2 IGHV3-50 RAD1P1
MRPS21P3 RP11-62E14.2 THAP12P6 TRAV35 RPL5P31 AC013470.6 RP11-382H24.2 TXNP2 RP5-854E16.2 CALM1P1 RP11-693J15.3 GAPDHP15 AC090453.1 RP3-452M16.1 RPS24P7 RP11-326E7.1 RP11-73B8.2 LL22NC03-30E12.11 RPS12P2 RP11-708H21.1 CTC-422A18.2 SDHCP3 RPL5P28 RP11-57C19.6 RPL21P12
RP11-641C17.3 RP11-185N2.1 RP11-560I19.2 METTL8P1 EEF1B2P8 CTD-2651B20.2 RP11-6J24.3 AC092638.2 MORF4L2P1 EIF4A2P5 NPM1P18 ATP5MC1P7 AC016292.3 RP11-453D16.2 AC012075.1 IGHVII-31-1 RP11-366I13.3 RP4-592A1.2 PSMC1P8 PRADC1P1 ATP5MC2P3 AC002056.3 NPAP1P3 HNRNPA1P73 HSPE1P5
RPL31P35 CEACAMP9 AKR1B1P1 HSPD1P16 RP11-739N20.3 DYNLT3P2 RP11-267C16.2 RBBP4P3 TRGV7 OSTCP5 CDC42P4 RP11-267D19.2 CCNG1P1 BRCC3P1 CTC-448F2.3 RP11-388M20.7 RP1-159M24.1 CTC-436K13.4 CTD-2576D5.3 CPNE4 RPS4XP3 AC011933.2 DNAI1 RBMS2P1 SINHCAFP2
HNRNPA1P72 IGLV3-29 NDUFS5P5 RPSAP28 PTP4A1P1 NPM1P48 UBE2D3P2 CTAGE12P HMGB1P28 ZNF415 CTD-2138O14.1 HNRNPCP10 RPL12P13 RPS11P6 NOP56P3 RPL32P34 TRAV8-3 RP4-560B9.4 RP11-3L10.3 IGLV3-13 HNRNPA1P44 CTD-2015B23.2 CTD-2248H3.1 ACTP1 RP11-137J7.3
TRIM60P14 ZNF322P1 TEDDM1 RPL7P25 AC017083.2 AC109631.1 RP11-844G16.1 RP11-1319K7.1 RP11-195E2.2 PHB1P20 RP1-182O16.1 AP000620.1 RP11-38C17.1 AC009263.2 EIF4A2P1 CTA-440B3.1 ZNF790 RP11-452G18.1 HSPE1P18 ZNF90P1 RPS10P2 RPS23P7 RP11-297B17.2 RPL32P31 HNRNPLP2
RP11-221H10.2 DOCK11P1 HNRNPA1P30 RPL7P31 RBMXP4 EIF2S2P2 KBTBD12 RP11-399N22.3 PSAT1P3 SYNDIG1 ARL5C ZNF140 ARPC3P1 PRELID3BP10 AC024082.3 RPL12P29 SERAC1 HMGB1P21 RBBP4P5 RPS12P28 RP11-706O15.8 SGCG DNAJC8P1 RPL21P106 CTB-47B8.5
CTB-167G5.3 RPSAP2 RPL21P42 RPL34P34 KIR2DS4 RPL35P1 FAM76A BIN2P1 AC020983.5 AP000281.1 STON2 PABPC1P3 C6orf163 RP11-64K12.1 CYP20A1 BMS1P17 AC025750.5 CABP1 ARPC3P2 RP11-366M4.11 EIF2S2P5 RP11-33E24.3 NANOGNB NLRP2B RPL9P3
ZNF662 RP11-321A17.3 KCTD18 NPM1P23 RP1-102E24.1 RPS27P23 AP000654.5 RPL23AP20 RP3-468K18.6 IGKV1-32 RPL32P28 CYP51A1P1 RP1-181J22.1 IGKV3D-31 KIAA1210 RP11-503N18.5 RBM17P4 GAPDHP41 CTC-431G16.3 FDPSP1 RP11-244N20.7 COX4I1P1 PPIAP14 ANKRD30BP2 RPSAP21
RBM22P4 RP11-630D6.1 PATE2 CTD-2410N18.1 SULT1C5P HNRNPA1P76 SERPINA2 LYLDT1 RUNDC3B RP11-507M3.1 ZNF549 RPSAP63 NPM1P46 ZNF660 ZNF529 GLB1L RP11-438P9.2 PPIAP10 ZNF605 RP11-570G20.1 RP11-403B2.10 VDAC2P1 NBEAP1 B3GALT1 KLRC1
NDUFB9P2 SEC22A TRIM68 RP11-665C16.1 RP11-147K6.2 RP11-407P15.1 KRT18P6 GDF5-AS1 RP11-58K22.2 CTA-268H5.9 PRDM5 RPL5P33 RPL15P1 RP1-76C18.1 NHP2P1 RALGAPA1P1 RPL21P107 LRRC49 AC006461.2 RP11-64C12.3 PDHA2 ARHGEF9 AC007365.4 ZC3H6 RP5-859M6.1

Transcription factor: ZNF615 (zinc finger protein 615)
